MP_ABNORMAL_BONE_HEALING
Mus musculus, MSigDB 2026.2.Mm, Mammalian Phenotype Ontology

defects in the restoration of integrity to bone after trauma

Exact source: MP:0002999

Members (14):
Il6, Col1a1, Sh3pxd2b, Gsk3b, Mmp13, Bmp5, Gas5, Col9a1, Irs1, Cnn1, Clec11a, Ptgs2, Suco, Nos2
